Gene list: Ganglioside GD1a (d18:1/20:0)
Species: Homo sapiens
Database: Harmonizome dataset HMDB Metabolites of Enzymes
Link: http://www.hmdb.ca/metabolites/HMDB11798
Set type: metabolite
Association: protein-metabolite associations by manual literature curation
Measurement: association by literature curation

Genes (39):
- PIGK (phosphatidylinositol glycan anchor biosynthesis class K)
- PIGA (phosphatidylinositol glycan anchor biosynthesis class A)
- CPTP (ceramide-1-phosphate transfer protein)
- PIGU (phosphatidylinositol glycan anchor biosynthesis class U)
- GBGT1 (globoside alpha-1,3-N-acetylgalactosaminyltransferase 1 (FORS blood group))
- PIGF (phosphatidylinositol glycan anchor biosynthesis class F)
- PIGO (phosphatidylinositol glycan anchor biosynthesis class O)
- PIGZ (phosphatidylinositol glycan anchor biosynthesis class Z (Gwada blood group))
- LBP (lipopolysaccharide binding protein)
- PIGM (phosphatidylinositol glycan anchor biosynthesis class M)
- B3GALT5 (beta-1,3-galactosyltransferase 5)
- PIGW (phosphatidylinositol glycan anchor biosynthesis class W)
- NPC2 (NPC intracellular cholesterol transporter 2)
- PIGG (phosphatidylinositol glycan anchor biosynthesis class G (EMM blood group))
- PIGP (phosphatidylinositol glycan anchor biosynthesis class P)
- PLEKHA8P1 (pleckstrin homology domain containing A8 pseudogene 1)
- PIGT (phosphatidylinositol glycan anchor biosynthesis class T)
- GM2A (ganglioside GM2 activator)
- PLEKHA8 (pleckstrin homology domain containing A8)
- CD1C (CD1c molecule)
- PIGV (phosphatidylinositol glycan anchor biosynthesis class V)
- GBA2 (glucosylceramidase beta 2)
- CD1D (CD1d molecule)
- PIGQ (phosphatidylinositol glycan anchor biosynthesis class Q)
- PIGB (phosphatidylinositol glycan anchor biosynthesis class B)
- PIGL (phosphatidylinositol glycan anchor biosynthesis class L)
- GLTPD2 (glycolipid transfer protein domain containing 2)
- CD1A (CD1a molecule)
- PIGY (phosphatidylinositol glycan anchor biosynthesis class Y)
- GLTP (glycolipid transfer protein)
- PIGC (phosphatidylinositol glycan anchor biosynthesis class C)
- PIGH (phosphatidylinositol glycan anchor biosynthesis class H)
- PIGN (phosphatidylinositol glycan anchor biosynthesis class N)
- GPAA1 (glycosylphosphatidylinositol anchor attachment 1)
- CD1B (CD1b molecule)
- B3GNT5 (UDP-GlcNAc:betaGal beta-1,3-N-acetylglucosaminyltransferase 5)
- PIGS (phosphatidylinositol glycan anchor biosynthesis class S)
- CD1E (CD1e molecule)
- PIGX (phosphatidylinositol glycan anchor biosynthesis class X)
